2-BENZOXAZOLINONE
Homo sapiens, DSigDB

Evidence: ChEMBL activity

Targets (1):
- KDM4A (lysine demethylase 4A): Potency 31622.8 nM
